# ABplaappp

Organism: Caenorhabditis elegans
Source: WormBase anatomy annotations

embryonic cell

Genes expressed here (6):
- egl-18 (Putative transcription factor egl-18): WBPaper00004833
- elt-6 (Transcription factor elt-6): WBPaper00004833
- hcp-3 (Histone H3-like centromeric protein hcp-3): uncertain, WBPaper00005281
- hlh-2 (Helix-loop-helix protein hlh-2): WBPaper00002826
- pes-1 (Forkhead box protein pes-1): WBPaper00001926
- ten-1 (EGF-like domain-containing protein;Teneurin-1;Tox-GHH domain-containing protein): WBPaper00025239

Genes expressed here: WBPaper00040986 (31):
- cnd-1 (Neurogenic differentiation factor 1)
- C25D7.10 (TPT domain-containing protein)
- cdc-5L (Cell division cycle 5-like protein)
- eef-1A.1 (Elongation factor 1-alpha)
- hmg-1.2 (High mobility group protein 1.2)
- myrf-2 (Myelin regulatory factor homolog 2, N-terminal)
- nhr-25 (Nuclear hormone receptor family member nhr-25)
- dpl-1 (Transcription factor dpl-1)
- sma-9 (Transcription factor sma-9)
- lir-2 (C2H2-type domain-containing protein)
- saeg-2 (Suppressor of activated egl-4 protein 2)
- egl-27 (Egg-laying defective protein 27;GATA-type domain-containing protein)
- fkh-4 (Forkhead box protein fkh-4)
- moe-3 (CCCH-type zinc finger protein moe-3)
- attf-2 (AT hook Transcription Factor family)
- R144.3 (C2H2-type domain-containing protein)
- gadr-1 (pseudo)
- nfyb-1 (Nuclear transcription factor Y subunit nfyb-1)
- pbrm-1 (Bromo domain-containing protein;HMG box domain-containing protein)
- T22C8.3 (C2H2-type domain-containing protein)
- sup-37 (C2H2-type domain-containing protein)
- F16B12.6 (DUF7747 domain-containing protein)
- lin-26 (Transcription factor lin-26)
- dhhc-10 (Palmitoyltransferase)
- sdz-28 (BTB domain-containing protein)
- ceh-21 (Homeobox protein ceh-21)
- pax-3 (Paired box protein 3 homolog)
- swsn-7 (ARID domain-containing protein;SWI/SNF chromatin remodeling complex subunit swsn-7)
- nhr-57 (Nuclear hormone receptor family member nhr-57)
- C50F7.5 (Basic proline-rich protein)
- eor-1 (C2H2-type domain-containing protein;Zinc finger protein)

Identifier: WBbt:0005948
Parent terms: is a embryonic cell
